Disease: Leydig cell hypoplasia
Species: Rattus norvegicus
Database: Rat Genome Database disease ontology annotations
Description: A pseudohermaphroditism that has material basis in homozygous or compound heterozygous mutation in the LHCGR gene on chromosome 2p16.3.
Identifier: DOID:0112259
Synonyms: 46,XY Disorder of Sex Development Due To LH Defects; 46,XY disorder of sex development due to LH resistance or LHB deficiency; 46,XY disorder of sex development due to luteinizing hormone resistance or luteinizing hormone beta subunit deficiency; 46,XY DSD due to LH resistance or LHB deficiency; 46,XY DSD due to luteinizing hormone resistance or luteinizing hormone beta subunit deficiency; Leydig Cell Agenesis
Parent terms: is a autosomal recessive disease; is a pseudohermaphroditism; is a 46, XY Disorders of Sex Development
Evidence codes: ISO sequence orthology

Genes annotated directly (1):
- Lhcgr (luteinizing hormone/choriogonadotropin receptor): ISO from OMIM; ISO from CTD PMID:7719343
